Organism: Xenopus laevis
Source: Gene Ontology annotations
Aspect: cellular component
Evidence codes: IEA electronic annotation; ISS sequence or structural similarity

Genes annotated directly (2):
- ddx42.L (DEAD-box helicase 42 L homeolog): part of, ISS
- snrpc.S (small nuclear ribonucleoprotein polypeptide C S homeolog): part of, IEA

GO term: U2-type prespliceosome
A spliceosomal complex that is formed by association of the 5' splice site with the U1 snRNP, while the branch point sequence is recognized by the U2 snRNP. The prespliceosome includes many proteins in addition to those found in the U1 and U2 snRNPs. Commitment to a given pair of 5' and 3' splice sites occurs at the time of prespliceosome formation.
Identifier: GO:0071004
Synonyms: major prespliceosome
Parent terms: is a U2-type spliceosomal complex; is a prespliceosome
